Relations of Homo sapiens PROC in curated interaction databases, through Pathway Commons

PROC interacts with CP (HPRD) [PMID 2105310]; CSNK2B (IntAct/BioGRID) [PMID 21900206]; CYSRT1 (IntAct/BioGRID) [PMID 32296183]; EPHA6 (IntAct/BioGRID) [PMID 28514442, 33961781]; F2 (HPRD) [PMID 2544585]; F5 (HPRD) [PMID 1615482]; F8 (HPRD) [PMID 1939075]; GGCX (HPRD) [PMID 1498334]; KLK1 (BioGRID) [PMID 3643793]; MATR3 (IntAct/BioGRID) [PMID 30021884]; MMP15 (IntAct) [PMID 15248212]; NPB (IntAct/BioGRID) [PMID 28514442, 33961781]; PDF (IntAct/BioGRID) [PMID 28514442, 33961781]; PF4 (BioGRID/HPRD) [PMID 9395524]; PROCR (BIND/BioGRID/HPRD) [PMID 10681521, 11099506, 12034704]; PROS1 (IntAct/BioGRID/HPRD) [PMID 1615482, 28514442]; SERPINA5 (BioGRID/HPRD) [PMID 2551064, 11123896]; SERPINB6 (HPRD) [PMID 7548163]; THBD (HPRD) [PMID 11106601]; TK1 (IntAct/BioGRID) [PMID 21900206]; UQCRH (IntAct/BioGRID) [PMID 28514442]; WNT5A (IntAct/BioGRID) [PMID 28514442, 33961781].